Gene list: MYOSITIS
Species: Homo sapiens
Database: Enrichr library GWAS Catalog 2025
Set type: genes mapped to variants associated with a trait
Resource: https://www.ebi.ac.uk/gwas

Genes (11):
- ATP6V1G2 (ATPase H+ transporting V1 subunit G2)
- DDX39B (DExD-box helicase 39B)
- HLA-B (major histocompatibility complex, class I, B)
- HLA-C (major histocompatibility complex, class I, C)
- HLA-DPA1 (major histocompatibility complex, class II, DP alpha 1)
- HLA-DPB1 (major histocompatibility complex, class II, DP beta 1)
- HLA-DQA1 (major histocompatibility complex, class II, DQ alpha 1)
- HLA-DQA2 (major histocompatibility complex, class II, DQ alpha 2)
- HLA-DQB1 (major histocompatibility complex, class II, DQ beta 1)
- HLA-DRB1 (major histocompatibility complex, class II, DR beta 1)
- MICB (MHC class I polypeptide-related sequence B)
